GO term: proteasome-mediated ubiquitin-dependent protein catabolic process
Species: Xenopus laevis
Database: Gene Ontology annotations
Description: The chemical reactions and pathways resulting in the breakdown of a protein or peptide by hydrolysis of its peptide bonds, initiated by the covalent attachment of ubiquitin, and mediated by the proteasome.
Identifier: GO:0043161
Synonyms: proteasomal pathway; proteasomal ubiquitin-dependent protein breakdown; proteasomal ubiquitin-dependent protein catabolic process; proteasomal ubiquitin-dependent protein catabolism; proteasomal ubiquitin-dependent protein degradation
Parent terms: is a ubiquitin-dependent protein catabolic process; is a proteasomal protein catabolic process
Child terms with annotated genes: anaphase-promoting complex-dependent catabolic process (13); SCF-dependent proteasomal ubiquitin-dependent protein catabolic process (21); ubiquitin-dependent protein catabolic process via the N-end rule pathway (2); ubiquitin-dependent protein catabolic process via the C-end degron rule pathway (6); ribosome-associated ubiquitin-dependent protein catabolic process (3)
Aspect: biological process
Evidence codes: IEA electronic annotation; ISS sequence or structural similarity

Genes annotated directly: acts upstream of or within, ISS; IEA (6):
- cul3.L (cullin 3 L homeolog)
- cul3.S (cullin 3 S homeolog)
- klhl20.L (kelch like family member 20 L homeolog)
- spop.L (speckle type POZ protein L homeolog)
- spop.S (speckle type POZ protein S homeolog)
- spopl.L (speckle type POZ protein like L homeolog)

Genes annotated directly: acts upstream of or within, IEA (23):
anapc11.L, appbp2.L, appbp2.S, cul4a.L, cul4a.S, klhl20.S, ltn1.L, maea.L, maea.S, psma5.L, psma5.S, psmb3.L, psmb3.S, psmf1.L, rad23b.L, rad23b.S, rmnd5a.L, rmnd5a.S, rnf7.L, spopl.S, usp14.L, usp14.S, wwp2.L

Genes annotated directly: acts upstream of or within, ISS (12):
ddb1.S, fbxl17.L, fbxo31.L, fbxo31.S, fem1b.L, fem1c.L, lrrc58.S, psmc5.S, spsb3.L, tnfaip1.L, vcp.S, znrf1.S

Further genes annotated to more specific terms (36):
ube2s.L klhdc2.L fbxl18.L fbxl5.L anapc15.L rnf10.S fbxw7.S fbxl7.S fem1b.S mad2l2.S ccnf.L fbxl20.S fbxo4.L fbxl15.L anapc4.L fbxw7.L cul1.S ubr2.S dcaf12.S anapc10.L anapc10.S anapc16.L ube2s.S rbx1.S fbxo38.L
cul1.L rbx1.L fbxo9.L cdc26.L fbxo9.S dcaf12.L nemf.L fbxl20.L ube2c.L ubr1.L XB5919442.L
